# Peripheral visual field loss

Organism: Homo sapiens
Source: DisGeNET, all sources
Class: Finding

Score 0.1 to 0.3 (19):
CNGB1, CRX, CYP1B1, GUCY2D, MYOC, PCYT1A, PDE6A, POU3F4, RDH5, PRPH2, RHO, RLBP1, USH2A, PROM1, CWC27, AGBL5, SEMA4A, C19orf12, ZNF513

UMLS: C0241688
